GO term: protein deneddylation
Species: Mus musculus
Database: Gene Ontology annotations
Description: The removal of a ubiquitin-like protein of the NEDD8 type from a protein.
Identifier: GO:0000338
Parent terms: is a protein modification by small protein removal
Aspect: biological process
Evidence codes: IBA biological aspect of ancestor; IEA electronic annotation; ISO sequence orthology; ISS sequence or structural similarity

Genes annotated directly (7):
- Tor1a (torsin family 1, member A (torsin A)): involved in, ISS; IEA; ISO
- Senp8 (SUMO peptidase family member, NEDD8 specific): involved in, IBA
- Cops7b (COP9 signalosome subunit 7B): involved in, IBA; IEA; ISO
- Cops7a (COP9 signalosome subunit 7A): involved in, IBA; IEA; ISO
- Gps1 (G protein pathway suppressor 1): involved in, IBA; ISO
- Cops2 (COP9 signalosome subunit 2): involved in, IBA; ISO
- Cops4 (COP9 signalosome subunit 4): involved in, ISS; IEA; ISO

Genes annotated directly: involved in, IEA; ISO (4):
- Cops3 (COP9 signalosome subunit 3)
- Cops5 (COP9 signalosome subunit 5)
- Cops6 (COP9 signalosome subunit 6)
- Cops8 (COP9 signalosome subunit 8)
